Organism: Mus musculus
Source: MSigDB 2026.2.Mm, Mammalian Phenotype Ontology

Members (6):
Agbl5, Agbl4, Cgas, Il15, Zcchc3, Tlr4

Gene set: MP_INCREASED_SUSCEPTIBILITY_TO_POXVIRIDAE_INFECTION_INDUCED_MORBIDITY_MORTALITY
increased likelihood that an organism will display the expected moribund state caused by a Poxviridae infection or from components of or toxins produced by a virus from this Family
Exact source: MP:0031034
